# nuclear origin of replication recognition complex

Organism: Candida tropicalis MYA-3404
Source: Gene Ontology annotations
Aspect: cellular component
Evidence codes: IEA electronic annotation

A multisubunit complex that is located at the replication origins of a chromosome in the nucleus.

Genes annotated directly (2):
- CTRG_04401 (origin recognition complex subunit 6): part of, IEA
- ORC3 (origin recognition complex subunit 3): part of, IEA

Identifier: GO:0005664
Synonyms: eukaryotic ORC; nuclear ORC
Parent terms: is a origin recognition complex; is a nuclear protein-containing complex; part of nuclear chromosome
